GO term: 5-phosphoribose 1-diphosphate biosynthetic process
Species: Aspergillus nidulans FGSC A4
Database: Gene Ontology annotations
Description: The chemical reactions and pathways resulting in the formation of 5-phosphoribose 1-diphosphate, also known as 5-phosphoribosyl-1-pyrophosphate.
Identifier: GO:0006015
Synonyms: 5-phosphoribose 1-diphosphate anabolism; 5-phosphoribose 1-diphosphate biosynthesis; 5-phosphoribose 1-diphosphate formation; 5-phosphoribose 1-diphosphate synthesis; 5-phosphoribosyl-1-pyrophosphate biosynthesis; 5-phosphoribosyl-1-pyrophosphate biosynthetic process
Parent terms: is a ribose phosphate biosynthetic process; is a 5-phosphoribose 1-diphosphate metabolic process
Aspect: biological process
Evidence codes: IBA biological aspect of ancestor; IEA electronic annotation

Genes annotated directly (3):
- ANIA_06711 (ribose phosphate diphosphokinase subunit PRS1): involved in, IBA; IEA
- ANIA_03169 (ribose phosphate diphosphokinase subunit prs3): involved in, IBA; IEA
- ANIA_01965 (ribose phosphate diphosphokinase subunit prs2): involved in, IBA
